purine ribonucleotide salvage
Xenopus laevis, Gene Ontology annotations

Any process which produces a purine ribonucleotide from derivatives of it, without de novo synthesis.

Identifier: GO:0106380
Parent terms: is a purine ribonucleotide biosynthetic process; is a purine nucleotide salvage
Child terms with annotated genes: IMP salvage (6); AMP salvage (2)
Aspect: biological process
Evidence codes: IEA electronic annotation

Genes annotated directly (2):
- ampd2.S (adenosine monophosphate deaminase 2 S homeolog): acts upstream of or within, IEA
- ampd3.S (adenosine monophosphate deaminase 3 S homeolog): acts upstream of or within, IEA

Further genes annotated to more specific terms (6):
aprt.L, hprt1.L, adk.S, hprt1.S, ampd1.L, ampd1.S
